# Aplasia/Hypoplasia affecting the anterior segment of the eye

Organism: Homo sapiens
Source: Human Phenotype Ontology gene annotations

Absence or underdevelopment of the anterior segment of the eye.

Genes with this phenotype in their diseases (1):
- FOXE3 (forkhead box E3): Congenital primary aphakia (ORPHA:83461, very frequent)

Further genes annotated to more specific terms (144):
- ADAMTS10 (ADAM metallopeptidase with thrombospondin type 1 motif 10)
- ADAMTS17 (ADAM metallopeptidase with thrombospondin type 1 motif 17)
- ADAMTSL1 (ADAMTS like 1)
- B9D1 (B9 domain containing 1)
- B9D2 (B9 domain containing 2)
- BAZ1B (bromodomain adjacent to zinc finger domain 1B)
- BDNF (brain derived neurotrophic factor)
- BRCA1 (BRCA1 DNA repair associated)
- BRCA2 (BRCA2 DNA repair associated)
- BRIP1 (BRCA1 interacting DNA helicase 1)
- BTRC (beta-transducin repeat containing E3 ubiquitin protein ligase)
- BUD23 (BUD23 rRNA methyltransferase and ribosome maturation factor)
- CC2D2A (coiled-coil and C2 domain containing 2A)
- CEP290 (centrosomal protein 290)
- CHN1 (chimerin 1)
- CLIP2 (CAP-Gly domain containing linker protein 2)
- COL2A1 (collagen type II alpha 1 chain)
- COL4A1 (collagen type IV alpha 1 chain)
- CPAMD8 (C3 and PZP like alpha-2-macroglobulin domain containing 8)
- CPLX1 (complexin 1)
- CSPP1 (centrosome and spindle pole associated protein 1)
- CTBP1 (C-terminal binding protein 1)
- CTR9 (CTR9 component of Paf1/RNA polymerase II complex)
- DIS3L2 (DIS3 like 3'-5' exoribonuclease 2)
- DLST (dihydrolipoamide S-succinyltransferase)
- DLX5 (distal-less homeobox 5)
- DLX6 (distal-less homeobox 6)
- DNAJC30 (DnaJ heat shock protein family (Hsp40) member C30)
- EIF4H (eukaryotic translation initiation factor 4H)
- ELN (elastin)
- ELP4 (elongator acetyltransferase complex subunit 4)
- EPS15L1 (epidermal growth factor receptor pathway substrate 15 like 1)
- ERCC4 (ERCC excision repair 4, endonuclease catalytic subunit)
- ERCC6 (ERCC excision repair 6, chromatin remodeling factor)
- FAAP100 (FA core complex associated protein 100)
- FAM111A (FAM111 trypsin like peptidase A)
- FANCA (FA complementation group A)
- FANCB (FA complementation group B)
- FANCC (FA complementation group C)
- FANCD2 (FA complementation group D2)
- FANCE (FA complementation group E)
- FANCF (FA complementation group F)
- FANCG (FA complementation group G)
- FANCI (FA complementation group I)
- FANCL (FA complementation group L)
- FANCM (FA complementation group M)
- FBN1 (fibrillin 1)
- FBXW11 (F-box and WD repeat domain containing 11)
- FBXW4 (F-box and WD repeat domain containing 4)
- FGF3 (fibroblast growth factor 3)
- FGFR1 (fibroblast growth factor receptor 1)
- FGFRL1 (fibroblast growth factor receptor like 1)
- FH (fumarate hydratase)
- FKBP6 (FKBP prolyl isomerase family member 6 (inactive))
- FOXC1 (forkhead box C1)
- GPC3 (glypican 3)
- GTF2I (general transcription factor IIi)
- GTF2IRD1 (GTF2I repeat domain containing 1)
- GTF2IRD2 (GTF2I repeat domain containing 2)
- H19 (H19 imprinted maternally expressed transcript)
- HHAT (hedgehog acyltransferase)
- HMX1 (H6 family homeobox 1)
- HS2ST1 (heparan sulfate 2-O-sulfotransferase 1)
- IGF1R (insulin like growth factor 1 receptor)
- ITPR1 (inositol 1,4,5-trisphosphate receptor type 1)
- KIF1B (kinesin family member 1B)
- LAMB2 (laminin subunit beta 2)
- LDHD (lactate dehydrogenase D)
- LETM1 (leucine zipper and EF-hand containing transmembrane protein 1)
- LIMK1 (LIM domain kinase 1)
- LMX1B (LIM homeobox transcription factor 1 beta)
- LRP2 (LDL receptor related protein 2)
- LTBP2 (latent transforming growth factor beta binding protein 2)
- MAD2L2 (mitotic arrest deficient 2 like 2)
- MAFB (MAF bZIP transcription factor B)
- MAX (MYC associated transcriptional regulator X)
- MDH2 (malate dehydrogenase 2)
- METTL27 (methyltransferase like 27)
- MIR184 (microRNA 184)
- MITF (melanocyte inducing transcription factor)
- MKS1 (MKS transition zone complex subunit 1)
- MT-CYB (mitochondrially encoded cytochrome b)
- NCF1 (neutrophil cytosolic factor 1)
- NDP (norrin cystine knot growth factor NDP)
- NF1 (neurofibromin 1)
- NSD2 (nuclear receptor binding SET domain protein 2)
- PALB2 (partner and localizer of BRCA2)
- PAN2 (poly(A) specific ribonuclease subunit PAN2)
- PAX3 (paired box 3)
- PAX6 (paired box 6)
- PIK3R1 (phosphoinositide-3-kinase regulatory subunit 1)
- PITX2 (paired like homeodomain 2)
- PORCN (porcupine O-acyltransferase)
- POU6F2 (POU class 6 homeobox 2)
- PRR12 (proline rich 12)
- RAD51 (RAD51 recombinase)
- RAD51C (RAD51 paralog C)
- RBSN (rabenosyn, RAB effector)
- REST (RE1 silencing transcription factor)
- RET (ret proto-oncogene)
- RFC2 (replication factor C subunit 2)
- RFWD3 (ring finger and WD repeat domain 3)
- RPGRIP1 (RPGR interacting protein 1)
- RPGRIP1L (RPGRIP1 like)
- RRAGC (Ras related GTP binding C)
- SALL4 (spalt like transcription factor 4)
- SDHA (succinate dehydrogenase complex flavoprotein subunit A)
- SDHAF2 (succinate dehydrogenase complex assembly factor 2)
- SDHB (succinate dehydrogenase complex iron sulfur subunit B)
- SDHC (succinate dehydrogenase complex subunit C)
- SDHD (succinate dehydrogenase complex subunit D)
- SEM1 (SEM1 26S proteasome subunit)
- SLC25A11 (solute carrier family 25 member 11)
- SLX4 (SLX4 structure-specific endonuclease subunit)
- SOX10 (SRY-box transcription factor 10)
- STIM1 (stromal interaction molecule 1)
- STX1A (syntaxin 1A)
- TBL2 (transducin beta like 2)
- TCTN1 (tectonic family member 1)
- TCTN2 (tectonic family member 2)
- TCTN3 (tectonic family member 3)
- TMEM107 (transmembrane protein 107)
- TMEM127 (transmembrane protein 127)
- TMEM216 (transmembrane protein 216)
- TMEM231 (transmembrane protein 231)
- TMEM237 (transmembrane protein 237)
- TMEM270 (transmembrane protein 270)
- TMEM67 (transmembrane protein 67)
- TONSL (tonsoku like, DNA repair protein)
- TP63 (tumor protein p63)
- TRIM28 (tripartite motif containing 28)
- TRIM44 (TRIM family member 44)
- TRIP13 (thyroid hormone receptor interactor 13)
- TXNDC15 (thioredoxin domain containing 15)
- UBE2T (ubiquitin conjugating enzyme E2 T)
- VHL (von Hippel-Lindau tumor suppressor)
- VPS37D (VPS37D subunit of ESCRT-I)
- VSX1 (visual system homeobox 1)
- WDR73 (WD repeat domain 73)
- WHCR (Wolf-Hirschhorn syndrome)
- WNT10B (Wnt family member 10B)
- WT1 (WT1 transcription factor)
- XRCC2 (X-ray repair cross complementing 2)
- XYLT2 (xylosyltransferase 2)

Identifier: HP:0008062
Parent terms: is a Ocular anterior segment dysgenesis; is a Aplasia/Hypoplasia affecting the eye
Child terms with annotated genes: Anterior segment of eye aplasia (1); Aplasia/Hypoplasia of the iris (132); Aplasia/Hypoplasia of the lens (20)
